Disease: autosomal recessive limb-girdle muscular dystrophy type 23
Species: Xenopus tropicalis
Database: Alliance of Genome Resources disease annotations
Description: An autosomal recessive limb-girdle muscular dystrophy characterized by slowly progressive proximal muscle weakness primarily affecting the lower limbs and resulting in gait difficulties that has material basis in y homozygous or compound heterozygous mutation in the LAMA2 gene on chromosome 6q22.
Identifier: DOID:0061132
Synonyms: autosomal recessive limb-girdle muscular dystrophy 23; LGMDR23
Parent terms: is a autosomal recessive limb-girdle muscular dystrophy
Evidence codes: IEA electronic annotation

Associated genes (1):
- lama2 (laminin subunit alpha 2): implicated via orthology, IEA based on LAMA2 (Hsa)
